Organism: Homo sapiens
Source: Enrichr library Rummagene transcription factors
Set type: gene sets mined from supplementary tables of open-access papers
Resource: https://rummagene.com/

Genes (85):
ACACA, AK3, ALDH18A1, ALG3, ANGPT1, APOC1, ATIC, BID, CALHM6, CCDC174, CCNB1IP1, CD44, CDCA7L, CEBPB, CFH, CLN3, CMBL, DCBLD2, DCTN6, DCXR, DDX41, DDX50, DKK1, DNPH1, ELOVL6,
ENGASE, EPB41, ETHE1, FBXO17, FZD3, GIGYF1, GORASP2, HNRNPA1, HNRNPA1L2, HNRNPA1L3, HSPA4, IGBP1, IGBP1C, IL33R, IQCB1, KLHL13, LDLRAD3, LSG1, LYRM4, MED16, MGA, MGST1, MRPL32, MRPS25, MRS2,
MTAP, MYB, MYCN, MYSM1, NOB1, NSUN6, PCBD1, PDE8B, PIGM, PLEK, PLPBP, POLR3D, RCBTB2, RCOR2, RUNX1, SFXN4, SLC11A2, SLC12A2, SLC25A11, SLC30A3, SLC38A1, SP1, SPOCK3, STK17B, TASOR2,
TEFM, TMEM43, TMX1, TOMM34, TRAPPC6A, TXNIP, USPL1, ZC3H8, ZCCHC7, ZZZ3

Set: PMC6888893-41422 2019 228 MOESM9 ESM.xlsx-DEGs Of HEC aEC RUNX1-aEC RUNX1 Genes RUNX1
Study: PMC6888893
